pseudohypoparathyroidism type 1C
Caenorhabditis elegans, Alliance of Genome Resources disease annotations

A pseudohypoparathyroidism that has material basis in a heterozygous mutation on the maternal allele of the GNAS gene on chromosome 20q13.

Identifier: DOID:0051013
Synonyms: PHP1C; PHP IC; Pseudohypoparathyroidism Type IC
Parent terms: is a pseudohypoparathyroidism
Evidence codes: IEA electronic annotation

Associated genes (1):
- gsa-1 (Guanine nucleotide-binding protein G(s) subunit alpha): implicated via orthology, IEA based on GNAS (Hsa)
